Organism: Homo sapiens
Source: Enrichr library ARCHS4 IDG Coexp
Set type: genes whose expression correlates most with the named gene across public RNA-seq samples
Resource: http://amp.pharm.mssm.edu/archs4

Genes (299):
ABCD1, AC018638.1, AC069368.3, ACE, ACOD1, ACP5, ACTR3, ADA2, ADAMTSL4, ADCY7, ADGRE4P, ADPRH, ADRA2B, AGPS, AKR1B1P2, ALOX15, ANO6, AP1B1, APOL3, ARHGAP10, ARHGAP18, ARHGAP31, ARPC5, ARRB1, ASAH1,
ATE1OSP, ATP13A3, ATP6V1B2, ATP8B4, BCL2A1, BLTP2, BMP2K, BTK, C3AR1, CAPG, CCL17, CCL18, CCL23, CCL26, CCL7, CCND3, CCR1, CCR5, CCRL2, CD163, CD180, CD1A, CD1B, CD209, CD274,
CD38, CD4, CD68, CD83, CD84, CD86, CH507-9B2.1, CHIT1, CHST11, CISH, CLCN7, CLEC10A, CLEC12A, CLEC4G, CLEC6A, CLEC7A, CMKLR1, CMTM6, COL8A2, CR1, CREG1, CSF1, CSF1R, CSTB, CTD-3107M8.2,
CTNS, CTSA, CTSB, CTSC, CTSD, CTSL, CTSS, CTSZ, CXCL16, CXCL9, CXCR2P1, CXCR4, CYBB, CYFIP1, CYP27A1, DAB2, DCSTAMP, DMXL2, DNASE2B, DOC2GP, DOCK2, DPYD, DSE, EGR2, EMILIN2,
ESPNL, F13A1, FBP1, FBXW7, FCER1G, FCGR2B, FCGR2C, FERMT3, FGD2, FGL2, FKBP15, FLNA, FLT3, FLVCR2, FNIP2, FPR3, FTL, FURIN, GARIN1A, GASK1B, GBP1, GGTA1P, GLA, GM2A, GNA13,
GNB4, GNS, GPNMB, GPR137B, GPX1, GRN, GS1-124K5.9, H4C14, HACD4, HEXB, HK3, HLA-DRB3, HMGN2P31, HRH1, HS3ST2, IFI30, IGSF6, IL10RA, IL12B, IL17RA, IL1A, IL1B, IL22RA2, IL3RA, IL6,
IRAK2, IRAK3, ITGAM, ITGAX, ITGB2, KCNJ5-AS1, KCNK13, KIAA0930, LACTB, LAIR1, LAMP1, LAPTM5, LGALS9, LHFPL2, LILRB4, LILRB5, LIMK1, LIMS1, LIPA, LRRC17, M6PR, MAN1A1, MAN2B1, MAPKAPK3, MARCHF2,
MAX, MFSD1, MGAT1, MKX, MOB1A, MRC1, MREG, MRPL53P1, MS4A4A, MS4A6A, MS4A7, MSR1, N4BP1, NAGA, NCBP2L, NCEH1, NCF2, NCKAP1L, NEK6, NEK7, NIBAN2, NLRC4, NPC1, NPL, NR1H3,
NR3C1, NRROS, NSMAF, OCSTAMP, OGFOD1P1, OSCAR, P2RX7, PDCD1LG2, PDXK, PI4K2A, PICALM, PIK3AP1, PIK3R5, PLA2G7, PLCB2, PLEK, PLEKHF2, PLEKHO2, PLXDC2, PLXND1, PNPLA6, PPM1M, PPP1CC, PRKCD, PSAP,
PSTPIP2, PTAFR, PTGS1, PTPRE, PTPRJ, RAB20, RAB31, RAPGEF1, RGL1, RGS18, RP11-120K18.3, RP11-248J23.7, RP11-317B17.3, RP11-578F21.9, RPS6KA1, RUFY1, SCGB1C1, SELP, SERPINB10, SIDT2, SIGLEC1, SIGLEC7, SIGLEC9, SIRPA, SKAP2,
SLAMF8, SLC15A3, SLC26A11, SLC28A3, SLC31A2, SLC36A1, SLC37A2, SLC49A3, SLC6A6, SLCO2B1, SMIM3, SNX10, SPN, SQOR, SQSTM1, STX11, SUSD1, SYK, TARBP1, TBC1D2, TBXAS1, TDRD6, TFEC, TGM2, TGOLN2,
TLN1, TLR4, TM4SF19, TM4SF19-DYNLT2B, TM6SF1, TMEM140, TMEM273, TMPRSS11F, TNF, TNFSF13, TNS3, TP53INP1, TPP1, TREM2, TREML3P, TRIP12, TRPV2, TUBB1, TWF1P1, UHRF1, WARS1, WDFY4, ZFYVE26, ZNF366

Set: SUCNR1 IDG GPCR ARCHS4 coexpression
